Compound: PD231239
Species: Homo sapiens
Database: Probes & Drugs

Targets (8):
- KMT2A (lysine methyltransferase 2A): biochemical pActivity 4.5
- RORC (RAR related orphan receptor C): biochemical pActivity 4.7
- FTL (ferritin light chain): biochemical pActivity 4.3
- AMPC: biochemical pActivity 4.9
- HPGD (15-hydroxyprostaglandin dehydrogenase): biochemical pActivity 4.65
- HTT (huntingtin): biochemical pActivity 4.6
- LMNA (lamin A/C): biochemical pActivity 4.75
- KDM4E (lysine demethylase 4E): biochemical pActivity 4.45
